# cloacal septation (GO:0060197)

Organism: Mus musculus
Source: miEAA, GO Annotations indirect mature

microRNAs (9):
mmu-miR-92a-3p, mmu-miR-1191a, mmu-miR-1948-3p, mmu-miR-203-3p, mmu-miR-3061-3p, mmu-miR-106b-5p, mmu-miR-17-5p, mmu-miR-694, mmu-miR-20a-5p
